mushroom body gamma lobe slice 4
Drosophila melanogaster, Alliance of Genome Resources curated wild-type expression

Second most distal slice of the mushroom body gamma lobe.

Identifier: FBbt:00100276
Synonyms: gamma lobe 4; gamma-4; gamma4; gamma4 compartment; mushroom body gamma lobe segment 4
Parent terms: is a mushroom body gamma lobe slice

Genes expressed here (5):
- amn (amnesiac): (adult stage, in situ reporter) PMID:26627257; (adult stage, in situ reporter) PMID:18395827
- CG17646 (uncharacterized protein): (adult stage, in situ reporter) PMID:26627257
- DAT (Dopamine transporter): (adult stage, in situ reporter) PMID:26627257
- Oamb (Octopamine receptor in mushroom bodies): (adult stage, in situ reporter) PMID:25728694; (adult stage, in situ reporter) PMID:25262493; 3 more
- ple (pale): (adult stage, immunohistochemistry) PMID:19597562
